prostate
Homo sapiens, Harmonizome dataset HPA Tissue Protein Expression Profiles

A firm partly muscular partly glandular body that is situated about the base of the mammalian male urethra and secretes an alkaline viscid fluid which is a major constituent of the ejaculatory fluid. (BRENDA Tissue and Enzyme Source Ontology, BTO_0001129)

Set type: tissue
Association: protein-tissue associations by differential expression of protein across tissues
Measurement: protein expression by immunohistochemistry

High expression (1475):
LHX9 ATP6V1E2 ARG2 CCNI PYGB CD276 ARK2N ZDBF2 HCFC1 LINC02868 CC2D1B FAM111B TMEM123 SLC49A3 CMTM1 ZNF415 GAD2 YJEFN3 METTL15 HES6 EGFL7 CAPN12 FTSJ1 PRRX2 LARP1
LEPR SLC25A21 TTLL12 ZNG1A FECH DNAAF10 RPS6KL1 TSGA10 TOM1L2 SIDT1 ACLY CRYM SCG2 NUP210 AOC1 L3MBTL3 CDK15 ACTR3C C6orf62 HLCS BORCS8-MEF2B IL1A TEKTIP1 CSMD2 METTL17
TSPAN4 SFT2D2 LYRM9 RTCA DMRTC2 FIBP MIPOL1 LZTS3 CKLF-CMTM1 CYP26B1 BNC2 ELOVL5 OR4K1 GABRD SYNC STKLD1 TTC8 HJURP SAMD11 ATP13A5 LTBP4 ENDOD1 BMP6 KRTAP27-1 IBA57
CREB3L4 EFS CASP12 AGTR2 PIMREG HS3ST1 TSEN15 KCTD18 BORCS6 HEG1 RALB TSPAN15 INO80C ZBTB9 PPP3CC CYTH1 TRAPPC13 KLK3 KLK4 ZNF852 ACP3 SLC45A3 MYCT1 ELAPOR1 CEACAM21
SIAE SORD SPPL2A GPLD1 NCAPD2 JAKMIP1 NAGLU LPAR2 LRP4 WDFY1 ANGEL2 KLK2 MEDAG DNAJC5 TPCN1 RGL1 UTRN TGM4 SLC39A2 TAOK1 DTX4 MAK16 RDH11 PPP2R2A NOX1
EFL1 GRM1 CORO1B CDC26 MTG2 PAX9 KRT26 NXT2 VASH1 KCNS3 STRC PRIM1 NSMCE1 LITAF LRRC10B JHY TMPRSS13 CD47 SPATA21 ST8SIA4 C9orf72 GPR52 GUCY1A1 PPP1R16A CXADR
UNC119 PPP1CC RTKN GAL3ST1 SYTL1 LRG1 EXTL3 MTOR SPATA19 THUMPD1 LEUTX CYB5R2 SLC35A5 OR10R2 POMT2 GC TMEM79 FOLH1B SLC16A4 PHF24 C10orf88 KCNE3 DIS3L2 PIGG OR56B1
PTPRB FAM167A-AS1 FAM177B NDRG3 ABCC4 SLC66A3 FAM177A1 NAT2 PAMR1 UMODL1 LRRC24 SOD2 NSFL1C ACAT2 WSB1 NME3 MIMS2 DNMBP CAMKK2 NPDC1 ANKRD42 SPOP ADIRF TXNDC12 DDI2
IFNG FN3K LOC102723826 GPR143 CRACR2A HEBP2 DPP9 CNDP2 PRR16 UBR4 SLC1A5 RNF220 RNF148 CCNB3 VAMP5 COL10A1 TRARG1 NPY KLRB1 TCHHL1 CST3 PLA2G2A SPTBN2 AZGP1 ITPRID2
FLOT2 CAPN10 SEC13 CETN1 LOC100128398 ADAM10 ARFIP2 SFMBT2 NIPA1 R3HDM2 DSPP P2RX1 GSTO2 FDXACB1 MBIP UBTD2 HSBP1 HOXB13 IDI1 AEN THAP4 KLHL13 KLHL9 GABARAPL2 RAB18
NOL3 PSRC1 RILP NME2 GALNT18 KBTBD8 GINS1 MLIP ATF2 LMO4 TMEM163 ABCB5 NEFH LRRC19 SLC7A14 NOSIP CHMP4B GLCE GREM1 LRRIQ3 CCL2 CLRN3 RAB27B TMEM175 ALDH1A3
BORCS8 SLC17A9 WSB2 TMEFF1 PROSER1 RHOV POMGNT2 TCN2 PSPH B4GALNT2 COA7 SEMA3A WASHC2C WASHC2A ERLEC1 DPPA3 GPC4 RNMT TRIB2 MMP3 GLIPR2 CENPF IGIP SLC71A2 DRC9
LGALS3BP ZNF45 ANKRD37 FNIP2 VPS53 PPP2R2D PPP2R2C RTL10 HS6ST2 ACVR1C B3GAT1 RAB3B SLC4A5 ABCA13 ENTPD5 TSACC C2orf69 KCNJ5-AS1 RAB34 STYK1 SGSH GSKIP LEAP2 CLN5 SERPINB7
ERICH4 LAMTOR3 NOX5 ZNF565 ABHD8 ANK3 ADCY3 PDSS1 SACK1C TIMP1 CCNO BCKDHB CDK5RAP2 INTS5 MEGF11 ARFGAP3 CDRT15 ZNF652 ZNF248 OR2M4 NDRG2 STC2 CHD7 LCAT PUF60
DCAF16 NOXA1 CD38 ACSM4 PPP1R15A SH3BP5 S100P CEACAM1 CPNE6 FOXA1 ARHGAP9 SDR9C7 CADM2 SLC25A22 SKOR1 GDF15 UNC5D ST6GAL1 GLO1 TMEM45B HTRA4 NCSTN CALCR HTR1E CLEC3A
IFI44L GLYATL1 ACBD3 TOMM20L SDF4 ZNF343 EFNA1 USP17L21 USP17L22 USP17L20 USP17L2 USP17L5 USP17L24 USP17L19 USP17L17 USP17L15 USP17L13 USP17L12 USP17L11 USP17L10 USP17L18 BOD1 BOD1L2 ARL16 FLG2
CCDC71 RBX1 HEXA FASN ALDH4A1 SPOCK1 POGLUT2 PDK3 TMEM87B ANXA11 ANKMY2 FLACC1 SPIB ZNF766 BAIAP2 SLC25A11 SH3BP4 BRICD5 NRG4 TRIM47 SLC16A5 ANKRD27 ABAT KCNJ11 SCARF2
ZYG11B PGM3 HIVEP1 CPD NAA25 SLC16A1 EPDR1 ATP8B2 PPP3CA GASK1B SLC9A6 NME7 SLC2A11 PPCDC F12 CDK17 API5 GPR22 LOC101060817 ZFYVE27 IQGAP2 KLHL2 NR1D1 PACSIN3 PRKCZ
PPOX WDR45B ZNF772 RIMS1 MLPH LRRC1 SYT10 BNIP3 FNDC8 C19orf84 GNAQ CASP4 TRIM59 PLEKHH1 MED13L NAAA STARD9 GSTCD CFAP144 TUBB4B MCFD2 PP12613 LZTS2 TMC8 STX11
CDKL1 ATG3 TMEM86B DDX59 BASP1 MSL3 FXYD1 SRD5A1 STAT1 BTBD7 UNC93B1 SLC26A11 CAT CASD1 KNDC1 GSTT2B PATE4 GJA1 CCR2 NUDCD2 EIF4ENIF1 TESMIN FGF4 NXN ZDHHC2
CEP63 KLHL23 RRP8 LDAH PRORP NIBAN3 ARPIN LXN PARK7 TMPRSS11D CYFIP2 OR2AK2 FAT3 FUCA1 LTBP2 SEZ6 CARF TMEM87A IDH1 PCSK1N SLC7A3 TAS1R3 MANBA ABCC12 GRAP
KIF6 TRPM5 SLC9A5 MRPS30 ABR ANO7 LMBRD2 SLC37A2 CD151 SLC6A20 ZNF804A DPP4 WNK2 TMEM244 PPP5C IPO8 SYT7 GNA14 GNA11 EEF1A2 GPR108 RABEPK CLDN22 FHL3 SAT2
MRPS15 ZBTB41 GLYATL3 RAPGEFL1 LRRIQ4 S100A11 GOLPH3 TMEM212 RUNDC1 USP14 CPXM1 ZNF626 ZNF217 UGDH IL6ST TRPC6 VPS11 SLC35F6 DBI PRR12 PRMT5 PFKFB3 RAB3D PLPP1 PROSER3
PRR11 PIK3C2B PCYT1B PCARE AMIGO2 GOLM1 IMMP1LP2 SLC22A14 FBXO10 PKP1 ALDH7A1 ZNF350 FAM174A ANGPTL1 LYPD6B ZBTB42 OPRK1 KCNB1 NRSN2 OVOL1 RAB31 ANPEP CUL9 TTC23 NAB1
LRRC40 TMPRSS2 CNPPD1 RNF170 CSRNP1 ADCY1 ARHGEF38 POLR2J2 POLR2J3 POLR2J QRFPR STN1 STON1 STON1-GTF2A1L CLGN MAF PIP5K1B PPP4C SERPINA4 SPTLC3 ADGRL1 BSG IQCJ MLF1 PRTFDC1
FAM131B SOD3 IP6K1 SPEF1 GFOD2 PPDPF ARHGAP26 ANXA2 PKN1 ERP44 RAB19 ANKRD10 TBC1D7 GLRA4 SRC ZNF891 VAT1 TPCN2 PAPLN PLET1 ANXA3 LHFPL2 ELP3 MT1A NPC2
GAA CASP16P TSLIG3A DDX19A PTPRJ PBOV1 SNX9 ASTE1 ABCA3 TP53INP1 DOCK8 DSCR4 TMEM120B ASB5 AADAC LNX2 SVEP1 NUCB1 APOBEC3G MCOLN1 TBC1D15 ZNF132 CT62 ASAH1 ASMTL
SYNGR2 RET RAI1 COL19A1 TTC38 SLC3A1 PLA2G4D VPS29 CFB CLBA1 ZNF496 PCCA HRG CCDC7 CLK1 LAMB3 ZNF813 RRP9 AK2 ZDHHC7 APIP SCAMP5 GMPPB LMF1 TYMP
SLC14A1 ZNF619 CHDH PLSCR5 UFD1 MAP3K5 YIPF4 DMP1 DCTN2 HSPD1 ZNF184 HSPA1A ZKSCAN1 SLC12A2 LIMCH1 SLC6A3 CACNG3 SELENOP AKAIN1 XPNPEP1 PHKA1 PSAPL1 ASPHD1 RCBTB1 LRRC69
LMNTD1 GATA2 FZD5 AGT MAML2 STX4 CTPS2 ZNF577 HSPA1B PDS5B AXDND1 YWHAQ TSC22D4 DNAAF6 SPINDOC STK24 MAPT ZNF432 ARSA CCDC89 GPR160 GPR83 CCDC144NL ABCC9 MPND
ARMH4 KIF5A CD46 PGM2 NLRP10 MCIDAS GPR157 PWWP2A MRPL22 ZNF502 AGO4 NREP SLITRK4 SLC36A1 MITD1 ZNF780A ZNF780B SRSF7 ZIC1 WFIKKN2 NUFIP2 C6orf118 KIF5C CCIN BCAS1
TTC39A NHERF2 WFDC2 TRAK1 TIMMDC1 SLC27A4 BAIAP2L1 RAB3IP KRT9 WDR83 NDE1 CD33 ING3 EML2 AFTPH IFNAR2 CDK14 APRT LINGO3 BAIAP3 BLTP3B CENPBD1P TENM3 XPO7 PRSS33
RNF207 AREG GFRA1 AKAP12 USP48 PDE9A STK26 MRI1 RAB2A KCNIP3 RMND1 MAGEC2 ACSM3 PODNL1 POMP ASB2 WDR12 PTCH2 BBS1 COA1 PXDN PHF1 COLGALT1 GRHL2 TNFSF14
ZNF236 PKHD1 C5orf52 AKAP10 COX4I2 KCNQ3 ISYNA1 TRIM15 LNPEP GNPNAT1 CLPP ZBTB5 PTPDC1 TTC12 DHFR KRTCAP3 AP2B1 TTLL4 MIEN1 CYP19A1 GZMA MANSC4 LDLRAD1 OR1Q1 ECH1
RSPO1 ANXA1 FHOD3 GAN SYT14 RNF26 CCAR2 GAB3 PPP1R1B GJB2 LTA4H LUM NFE2L3 APAF1 PLGRKT CNTNAP1 C4BPB RNF150 NKD2 ZFP30 TEKT2 COA6 TMC7 CRTAP MYO1H
FAM216A CTNNA1 PJA1 CTSB IMMP1L HPS6 FAM20A MAN2B1 ABCC11 SLC25A3 CPE MAGEB17 TM9SF2 ADAMTS12 CFAP20 CAPN13 FGD1 STK3 SLC4A8 MIF LRRN2 ZNF827 CATSPERG ALCAM RIPK4
CLRN2 SLCO4C1 PCCB GLG1 SLC25A12 COG1 CAPN5 DNASE2 GUCA1C BPNT2 CHSY3 ALKBH4 CDH3 CYTIP MXRA5 PSMD5 CHRM3 PRSS40A ZNF445 WNT7A TYW3 LINC01561 ACOXL ATP9A PTDSS2
MORN3 PLAAT5 GPSM2 LZIC MEX3C PIDD1 PRG4 PPAT WFDC10A IL1RAPL1 RAB27A PRSS35 DOCK6 PRDX2 ZNF454 SLC39A14 GREM2 KRTAP23-1 UGGT1 STAC2 RBPJL PHF12 TRIM29 THAP6 ATRIP
PSMD6 MRPL49 ESD E2F4 TCEANC2 AQP8 MAP3K7 BLTP3A SFRP5 IRGQ GLT8D1 BCAS4 KRT31 SETD7 DSCAML1 DHFR2 RIPOR2 YPEL4 MMP14 CAMK1 WDR7 DTNB TRNAU1AP PLCD1 LGSN
TMEM141 CRISPLD2 NGFR GPR156 TMBIM1 CAPN8 CNOT12 EDEM2 BTBD1 C11orf96 SMAGP GATD3 UBA1 IL7 CALM1 WDR75 CANT1 MEIS3 MCRIP1 HSPBP1 LIF NEMP1 MRPS31 KRT5 DNAJC13
CARNS1 YPEL1 YPEL3 YPEL2 AMN B4GALT2 HLX RAB41 ATP5MC2 THAP2 ATP1A1 EPHA1 LRGUK SLC10A6 NAT1 MCMBP IQCF5 RPL12 STAMBP AGR2 TMEM41A FAM3D PORCN FCAR RGS4
NEDD4L NCKAP5 KRT24 PPL IL17RC RCAN3 OR5T1 TMEM176B NIBAN1 FAM107B OSTM1 SLC9A1 COQ8B AGA DRC7 ATP5F1B LDB2 TRPV2 SETD9 PPP1CA EDEM1 IRX1 FAM135B ZFYVE19 PRY
PRY2 MT-ND1 SLC2A6 ZNF345 SUB1 THEMIS FRMD1 SLC9B2 CTNNA3 LINC01555 KIF17 DACT2 STXBP5 AMDHD1 CLHC1 ADM GPC6 ADA ANGPT1 VMA22 ARHGEF17 SREK1IP1 KCTD7 STRA13 ERP29
XAGE3 ESS2 FKBP3 ARMCX2 BBS5 ADAMTS4 HAO2 OR4X2 NR3C2 ZSCAN22 PTGR2 REXO2 UQCC3 POM121L2 SPSB1 PDZD4 CDKN2D ITSN2 EXTL2 TENM1 TRO PTK7 SLC6A15 GLRX2 MOGAT1
SLC24A3 ACSBG1 RDH13 SLFN5 TSR2 SERPINB6 COBLL1 NRDE2 AFP DRAM2 EIF5 SLFN11 HDDC2 EVX2 NDUFV3 HEXB EFEMP1 ITIH4 EML4 GIMAP8 FBXO7 CD2AP PDIA3 CHMP7 SOX9
UMAD1 TIMM8A PALS2 CEP78 SERINC5 GMPR TRIM44 KCNJ10 PMM1 CYCS SPIDR ADAT1 BAP1 CBLL2 PPP2R3C GPR173 CHODL MICAL2 TIGD6 ZFAND1 CLPSL2 DHDDS TMEM17 FANK1 ATP5PO
SLC26A9 TEKT5 HID1 IL17RB AQP11 ZIK1 CAV1 SLC6A6 WDR90 MGAT5B UNC13C ZHX3 TSKU PC PREB ITPR1 CORO2A EBAG9 PKP4 TGFBRAP1 KRT8 NUDT19 ADAMTSL5 DUSP10 APOL5
DHRS7 BTNL2 ANKRD30B SLC38A6 MBOAT2 BBS9 HSPA8 ZNF322 MAP3K11 TMED2 NDUFA13 INKA1 HYKK ZNF609 IFT20 NBL1 PLP1 CELF3 H1-7 NLN PROM2 PAXX PNISR IFITM5 B3GALT5-AS1
GPR137C CERKL NHLH1 P4HTM SH2D5 B3GNT9 SSUH2 GUF1 ANXA5 VIPAS39 LRRN3 BCHE GPX3 ALMS1 N4BP1 KATNB1 CEP15 ATP8B4 ZNF70 LHX6 DENND3 AASS DCAF4L2 LGMN LARP4B
RPP25L ITGB6 POLR3A ZNF33B ZNF33A WSCD1 UPF3B CHCHD2 C4orf36 GTPBP6 TLR8 PRKG1 PDCD1LG2 BAX PTPRR CCDC158 ACTMAP EMSY FAM13B MANSC1 P4HB FOXRED2 CRYBG1 STK38L MRS2
DUSP12 COPB2 USP47 PACS1 PLEKHF2 B4GALT3 AGO2 DEPDC4 PLAC8 ZNF710 KCNF1 KANSL1L NAP1L2 AK7 TBC1D12 SREBF1 BRME1 RSPH14 RRM2B EMX1 TRUB1 OBSCN SPATA31F1 RPH3AL CD44
RNF222 DCUN1D3 NDUFS4 FLVCR2 CBR1 KCNA6 ZC2HC1C TRIM67 ITIH5 LRRC39 ALDH6A1 CERS4 NFIB LARP4 TM9SF4 TSPAN8 OR52E2 FXYD7 GAD1 ADD2 SERINC4 AURKC MORN4 KMT5B MME
TASP1 FHAD1 NSUN5 APPL2 PSPN TMEM165 TAF1D DDX46 PTTG1IP GNPTG SLC44A4 RAB30 SPCS1 AP1S1 TRPA1 CD59 ILRUN TOM1 TCF25 CYB561 PLD4 ANKRD34C NCK1 C1orf185 GPR3
MAP3K13 SLC6A8 PATL1 HDDC3 TRAF6 DMAC2L ZBTB20 KRT15 CRH INPP4B TPD52L1 NPR3 RNASE11 RNASE12 SALL1 BBS4 HCN3 HSPE1-MOB4 DEDD2 OXSM GGACT GALNT7 MIF-AS1 VPS28 RASD2
SELENOV DDO IL1R1 SCAMP4 FYB2 S100Z CCDC134 ASXL3 PWP2 FNDC3B TTLL3 PLEKHH3 PEX14 HOXA5 PEAK1 FAM162A GRK5 AK8 SPRYD7 OR2D3 LIPA SRP19 MGC34800 SLC16A10 FCHSD2
ERGIC1 ITGA3 RFPL4AL1 RFPL4A PA2G4 ABCD3 TVP23C TVP23B KLHDC8A HSPA1L CYSLTR2 YAP1 MAPK6 IGSF1 C2CD3 TTF1 CIBAR1 PMF1 GAL3ST4 EFHD1 NINL C1orf116 NAXD ARHGEF10 SERGEF
PLEKHM2 IL17D LAMP2 DNAAF1 VAMP1 HDIP1 TBC1D4 ALG9 IRX6 SGSM3 SLC22A23 LINC01558 UROD PDIA4 GSDMD PINK1 LLGL2 SLC15A1 CEP89 KHNYN CARMIL2 ASTL PRRC1 HNRNPLL BAG1
GM2A TDRD5 TSTD1 SLC26A1 GALNT1 ANKRD18A VAV3 SNX16 SNRPD3 CLCN4 SOWAHB ZRANB3 RPS14 TMEM255A ANKRD18B PTGS2 NDST3 ERN2 MTMR10 PFN2 GGN UBQLN1 LIMA1 TRAPPC3 OOSP1
SERTAD4 GGH CST9 GDPD2 KCTD20 CNTN4 CLDN7 UFM1 SLC66A1 CGNL1 LINC01620 TMEM229B SIRT3 CALM2 CMTR2 SYT9 GLIS1 ABITRAM ACOT11 SPINT1 NIN RGS9BP MMACHC CMYA5 ERLIN1

Low expression (1274):
TNFSF15 RECQL TGFB1I1 SLBP PGS1 KDM1A KCNK6 MFSD6L RBL1 BDNF ARHGEF11 SLC30A2 SCRG1 TLN2 CPSF7 SYNE1 UBE2M SIGLEC8 COLEC11 IGF2BP2 NSMAF KIAA0753 PHAF1 BOLA1 MRPS16
NOP58 RAB15 SWI5 RHOD LCMT2 NSRP1 SIPA1L2 GLT8D2 DYDC1 ZNF547 LYSMD4 SKIDA1 NYAP2 ITGA7 LEMD2 KLHDC8B SEPTIN14 ARL6 S1PR1 DLEC1 PSTK PTPN18 GEM NNT SMIM29
FFAR4 GGA3 EPHX3 SNX29 NPRL3 SLC25A32 GBGT1 DPEP2 NDUFS3 POLE2 CD99L2 RORB DOP1B TUFT1 TOR1B NRBF2 MRPL14 RFC5 RDH14 POGZ DDX47 MARS2 STAU2 ZBTB1 CYP46A1
PLXND1 RIC8B TPI1 PYDC2 ARHGAP17 TBC1D2B BIRC2 CRTC3 FOXJ2 TSLIG3C GSDME SAMHD1 ERVFRD-1 AXIN2 HMGN3 IRF7 NPS SVBP WNT16 IFT56 PPP1R3C BCL2L15 CEP72 ASCL3 CATSPER2
IDE MYF5 ADCY9 LOC102724313 PRTG NXPE2 POLR2C CLCF1 NOP10 YOD1 TCEAL7 STK38 PLPP3 HELQ CERS3 TMEM116 LSM6 CYRIB PCDHGB3 NUTF2 KIF13B TRAM1 MTRF1L ANO3 LAMC2
MED16 PSKH2 SDSL DDX18 RIPOR3 GPR50 DTX3L RPS7 LOC101930059 SLC39A8 KCNJ12 MAPK14 PPIH NIPBL OSGEPL1 PKHD1L1 PBRM1 RFNG CDKN3 SEL1L TEP1 GPBP1L1 PLAGL2 CDC73 SH2D1B
TNMD NIT2 UCMA NT5C3B SUPT6H NT5E MYO5C IL36R ZKSCAN8 RAE1 ID3 SV2B FBXL14 KAT5 GRTP1 RABGGTA PSKH1 MCU ZNF610 CD300LD PARVA VAV1 MPHOSPH8 DTX2 ARMCX6
FAM89B GRB14 SDF2 TIGD7 COL18A1 PSMD14 NEXN SOCS3 MLH1 NR2C2AP NUP58 NAA15 TPX2 CDC20B GRPEL2 RLIM NUP85 FOXK1 SYNDIG1L CNR1 WBP1 PIK3R3 ZNF696 CAPN3 OGFOD1
RAP1GDS1 ZNF160 CDK5 WIPF3 LRRN1 MOCS3 KATNA1 FGFR2 RAG2 NDUFC1 SLC9A7 TMEM229A FAM149B1 TMTC2 RNF113B PDPR STRAP FGF3 METTL8 SLC51B STAB1 VPS50 TSPAN12 USP37 FASTKD3
TDRD7 PCNT KLHL35 HAUS5 INTS4 EHF SNRK SLC29A3 EED CD101 MFSD2A BUB1 AP3M2 XPO5 RPL7 DICER1 CECR2 RNF141 VPS37A GRXCR1 PEMT ANAPC4 ATP5PB SNRNP25 HIF1A
RBM46 TMBIM6 RGS5 FOXD4 FOXD4L4 FOXD4L5 FOXD4L1 FOXD4L3 SERINC1 SLIT3 EP400 SLC25A33 PLA2G5 C3orf70 HPDL BAG5 PIGA RFX1 ACADS KIAA1755 SRSF1 GTF2F2 RAB28 POM121L12 SIM2
GCNT4 EXOC5 COL6A6 CDS1 ADAM7 CBX6 RNF25 DDB2 PTEN GRIN2D TADA1 MFAP3 CIMAP1D SUSD4 SCNN1D TRIM31 PLPPR5 CDC27 THBS1 TMEM161A CNKSR2 PLXNA2 PAX3 TUBA1A USP29
KPNA2 THRA FCRL3 ESYT1 AGRN EXOG EXOC3L2 GABBR1 MBD3 COMMD2 TIMP3 ENTPD8 PPARD PRELID2 TPRA1 ARFGAP2 MARCHF4 KIFC2 PPAN RHBDD3 ENTREP3 TSR1 UST EXOSC7 GATAD2A
DHX30 RALGAPB MAP3K21 SLX4 IRF1 FAABTP KPNA1 MRPS17 KBTBD2 ZNF200 HELZ STK11IP HENMT1 ZBTB4 CCDC184 BRIX1 ZKSCAN7 PLP2 LRRD1 ADAMTSL3 TMEM41B MVB12B IMMT CDC42BPG PTRHD1
ZNF837 DRC12 MIS18BP1 COL1A1 ZNF709 CLNS1A CRHR2 NXF1 PCP4 OAZ1 PPM1F IPO13 RELL1 KRR1 ZP2 DRC10 MAPKAP1 LINC02897 ATF7IP2 ACADL PLK5 ZNF318 CNOT1 BBC3 ATP2B4
NAA16 LINC03042 NUDCD1 ZNF570 PEX7 PCDHB5 PLA2G4A USP40 LINC00254 SEL1L3 CIMAP2 GINM1 CEP104 RBM33 TSNAX LRRC46 POFUT4 DZIP1 LRRC2 BACH2 NADK MGA TRPC4AP PRRC2A ACAD9
TYSND1 PSMG3 RNF144A TMEM222 BRAT1 GRHPR ZNF641 ABCB8 KLHDC3 PSME3IP1 AAMP LOC102723452 PLPP4 GCH1 TSEN34 GPR153 P4HA2 CCDC191 U2AF1L4 ZNF250 S100A1 SENP3 COPS9 ACAA1 SERP2
SERP1 ZNF274 NIFK ZDHHC15 CD164 FZD10 POSTN MICALL2 LIMK2 PTPRK MROH9 FOSB SLC29A2 DPYSL4 SRPRB EIF2D EMID1 TCEAL2 BLNK IL20RB PCSK6 RESF1 LEKR1 EXD1 TRIR
TNPO2 TEKT4 ARID1B ARHGAP21 DNAJC16 EEF1AKMT1 DMBX1 PRSS36 ABCG8 GNB5 XYLT1 CORO2B SIRT7 CHEK2 DCLK3 KIF20B TBX5 CALN1 PKIB SSTR2 TBL3 AFF2 DDIAS ABCG1 WRN
DPPA5 SHANK2 GFI1B CTSC SNX33 NUDT9 ROPN1 LRRC49 TRIM22 PPP1R12C ULK4 PMS1 ZNF366 LRRC14 RTN4IP1 TRIM5 NPC1 MALRD1 FETUB LOC102724038 AP2M1 DIRAS1 SELENOT CES2 SCHIP1
SLC35E2A CIAO2A CHP1 KCNMB1 NUBPL OCRL KPNB1 RPL13A SLC9A9 ZNF532 RAET1E GJB6 MAGOH THYN1 SREBF2 PPP2R5B NHERF4 NALCN TIMELESS RAD51B MC4R ACTR3 TMEM64 JAK2 ABHD15
UBR2 MEF2A RAD1 CCT6B TMEM164 SAXO2 SPHKAP MKKS TMA16 CHLSN FRZB ANKUB1 OPA1 MVP CFAP96 NLE1 COPS6 IRAK4 NT5M SORCS1 DPP10 PABPN1L COMMD10 LPCAT1 SELENON
GLI1 C12orf76 FXYD5 DNAH7 ADAMTS7 ZC3H10 POLD2 RPL3 MAGOHB DACT1 USP9X SPATA2 CASP9 NIM1K CLSTN1 EMC10 ARL6IP6 MXD1 GDAP2 KIAA0825 MAS1L SKP2 PPP2R5E LPGAT1 OBP2A
CLIP3 MBNL1 MEPE TRMT10C SNIP1 HUWE1 NFKBIB FAM24A FAM24B LIPC SLCO4A1 KRTAP22-2 SLIT2 TGIF1 PSMC4 RGPD1 SLITRK2 PHLDA2 OPTN PARL AGMO IL10 FDFT1 MIR1915HG DLX5
NHP2 MYOM3 CHD4 KDM2A DGKA TMSB15B SAMD10 RUFY4 PLCG2 IFT88 ADAM9 IPPK CCDC183 KIF3B PLPPR3 CRYGN NUP93 SPZ1 RSAD2 PREPL HOOK3 LGALS9 DOK4 SMPD1 MED6
SLC11A1 PLEKHA1 XAF1 GATA6 MXRA8 RSF1 CSTPP1 ZNF687 HEPACAM2 XKR4 CCDC148 TRMU ICE1 NUDT16 SMYD3 CLPX OTUD3 KLC3 NLRX1 MZF1 ZNF546 IBA57-DT GUCY1B1 RASGRP4 DUSP16
TMEM38B ZC3H4 NFKBIL1 TOB2 GPR158 PRKN H4C16 ARL14 ZC3H12D ELMOD2 DFFB MET DTX3 SGCZ SHOC2 FBXO44 GFM1 SEMA3C SETD2 TSPAN33 CT83 TPRG1 FAM180A KDM1B MID2
ZDHHC11B ZDHHC11 NUP188 TPST2 SPMIP7 DHX58 TIMM44 NOTUM ZNF277 NOTCH1 PCED1A MAP3K4 RPLP0 TFDP2 CRAMP1 NLRC4 PGLYRP2 MICAL1 LRRC15 SNX4 NPSR1 TRPV1 SHPK PRRG3 MTCL2
CDKL3 POLR3C ZNF688 ACTR3B CXCL12 TINAG SCLY ADORA3 TMEM125 GARRE1 PPP2CA SYK OR51M1 NOG AGBL4 PLA2G10 ZNF581 USP7 MFAP1 ZC3H7A CEP192 ADAMTS5 ZNF34 CRACR2B MRPL37
MTBP NSF TXN MPL FAM217A GPR62 DNAJB9 RUVBL2 TAF1A RHPN2 TXN2 INTS10 ROPN1B CTAGE1 RGPD5 RGPD3 RGPD4 FADD ANKRD6 LINC01164 LMF2 APBA3 POLR1F KAT6A TYW1
HCFC2 METTL27 PXT1 BATF2 MGAT1 NADSYN1 ACTL8 SPMIP10 ARMC8 SENP8 YIF1B CEP170B GMNC TRIML2 NOA1 WSCD2 LRCH1 ADO MRPS24 DDX10 LAMP5 CCDC171 USP53 KIAA0319L SCNM1
FZD8 CDC42SE1 RBM12B TXNDC8 CACNA1B ADAMTS9 GCNT7 PAPOLG HCFC1R1 LHFPL4 ARFGAP1 NAV1 KMT5C TLN1 CCDC6 PPHLN1 IQUB CEP55 NDFIP2 CDC25B LIPK DCUN1D2 CRACD TNS3 CDKL4
C7orf57 TMEM248 OXA1L ASB15 TGFBR3 ZBTB48 SCYL2 TFB2M COL9A3 MYT1 RBBP6 SUSD3 PRDX3 BLZF1 PLAC9 DNAL4 SPINK6 NOMO3 CPSF3 CACNB4 GPR19 SETDB1 EFCC1 SMC6 KYNU
MXI1 ATP2B1 MKRN3 CACNA1E KLHDC10 TJP2 AVL9 GRK3 CAMK4 PTGS1 PI4K2B ABL2 TECR NFATC2 KAT7 PFDN1 F5 LRRC45 SURF2 TMEM71 PUS3 ABCB7 NTN1 TMEM138 KIF2A
ZFHX3 STRIP2 CAND2 JADE3 IGFBP3 IL17RE OSBPL8 RECQL4 UAP1 ELL3 CISH RELB ENDOG STYXL2 TET2 BUD13 ZNF333 EIF3L ADAM8 NFIC GPAM ALB LDLRAP1 GASK1A PPP1R26
PHLDA1 PHLDA3 SUPT16H CARMIL3 XBP1 PPP3R2 PPP3R1 SPATA20 INSRR CLXN SCN11A ZNF572 MRPL40 WDR5B ATAT1 GIMAP5 TMEM263 LIX1 ICMT NFKB2 MYEOV GSG1L ARHGAP11A CCDC83 GSDMB
ZCWPW2 TBK1 SLC19A3 ADA2 ENPEP HEPN1 CELF1 PDE6D LILRB5 PCDH12 SLC25A13 SLC10A4 TLE1 KLHL20 KCTD17 KLHL11 ARHGEF18 TCOF1 QRICH2 SMARCA2 RBM27 VRK1 SPATA13 AKR1C3 TAF4B
RERG C1orf216 CNR2 WNK1 HSPB8 BSPH1 ZNF576 RSPO3 DCAF7 NGRN TES PPP1R11 BMS1 NME8 GALNT6 SIT1 LOC148413 TBC1D1 CTHRC1 SLMAP CYGB CERS6 ARGLU1 GEMIN2 ACOT12
TMEM94 SS18L2 DST COL5A3 SMOX KLHDC4 PBDC1 TRMT13 CENPH PDCD5 SCN3B MTDH AGAP4 AGAP9 AGAP11 HECA CENPM GFRA2 UPK3B KIAA1549L PAQR9 CXorf38 NAGPA NOB1 DSE
APCDD1 PTAR1 SBDS NTF3 MBD1 GABRR2 SEMA3G SPEG CMSS1 ZNF317 KANK2 DUOXA2 POLE3 LOC102723473 GTF3A COMMD9 EPB41L1 ANGPTL5 TFB1M DHX57 FAM76A COL5A1 OSBPL11 PCDHB15 AGPAT2
ZNF354A SEC24B REV3L PLCL2 MRPL32 VEGFD WEE1 CSF1R PPCS PRRG2 ZNF750 ZNF783 DEFB118 RORA PCOLCE CA14 PTPN20 PDRG1 MRAP2 G6PC1 MYLK3 PGM1 HSFX2 UXS1 FTSJ3
RNF8 RFC1 OAS1 ASB7 SRPK2 DYNC1H1 RRS1 RUFY1 ZNF606 MKNK2 USP4 NECAP2 RPL23A PHTF2 P2RX3 TNFRSF9 MED21 MMP2 TMEM260 HYLS1 CCNI2 TRIM61 FBXL13 CTBP1 GSTM2
ADGRA3 HCAR3 HCAR2 ACER2 H1-5 RNF39 ZNF75A NLRP14 RIPK1 ST6GALNAC1 TERB1 ACVR2B TACC1 MPRIP AARS1 ASB6 BZW2 AOC2 TARBP1 PLCE1 PTGR1 ZNF396 LRRC20 NAB2 LMTK1
CLMP NUDC NKAIN4 NDEL1 HS6ST3 ATP13A3 LSM14B BMP4 NTN4 GABARAPL1 PCDH10 PRR32 RPS21 SPATA6L GJB5 MEGF10 FNBP4 SLC27A6 ZNF674 LONRF1 USP42 USP33 SGTA CHKA TRMT1L
MRPS5 TRIM55 RAPGEF4 USP1 VPS9D1 IL1RAP G3BP1 PAPSS1 MYMK GIMAP2 THOC2 ZNF185 DOK1 FTCD TIGD4 CD163L1 ARHGAP10 SLC27A2 CFAP92 IRAK2 MS4A8 PPTC7 MOGAT3 C14orf119 MGC39545
POLR3B MACROH2A1 H2AJ H2AC25 H2AC13 H2AC7 H2AC11 H2AC1 H2AC6 H2AC18 H2AC21 H2AC20 KSR2 PRRT3 LRRC37B B3GAT3 VWC2 MED1 IQCC DNAJA2 VIP ZNF44 LDLRAD2 LINC01545 PARP1
LUZP2 MAPK8 SLC45A4 HPGD MRTO4 PAG1 EVA1B SSX2IP SLAMF9 AAR2 ACAA2 CRTAC1 KLF15 SLC30A1 MYNN FAM9A SPATA17 SLC5A12 DGUOK NOP2 ZNF550 ETAA1 ARHGAP32 JRKL NEUROG2
RRM1 RSPO2 MAGEE1 C1orf141 PRPF4 BNIP2 RPS16 PRPF6 IMPACT AURKB NBEAL2 QTGAL PLS3 TEX2 SLCO5A1 PPP2R2B CD300E ADCY10 DZANK1 MRGPRE ACKR3 IST1 ILDR1 DLST KCND2
CBX7 SVIL LILRA4 SUPT4H1 TREX2 SAC3D1 VTA1 ZFP3 CCDC85C POFUT3 FUT6 FUT5 FUT3 CNOT4 NRROS RAP1A NOM1 WNT2 RIC8A PCDHB8 LSM5 ANXA2R LTK CHRNA7 RNF128
WNT8A AZIN1 ZSCAN32 CEACAM4 RPF2 PPP6R1 ITSN1 MIA CENPE PRSS48 PP2D1 PRM3 SAMD9 PNPLA1 TSHR PRR29 CDC6 EMCN GSTK1 CLEC2D KPNA5 ZMYM4 UBAC2 IFI44 CC2D1A
PRDX4 GNB1 GNB3 GNB2 HIVEP2 MYO7A DBNDD1 FSBP VPREB3 IL4R RGS6 KCNE5 ADGRE5 UBE2E1 UBE2E3 ZDHHC23 OAT HTR1F DEFB125 VCL RANBP1 ABHD3 C2CD2L CFAP47
